Organism: Gallus gallus
Source: Gene Ontology annotations
Aspect: biological process
Evidence codes: IEA electronic annotation

Genes annotated directly (1):
- CNDP2 (CNDP dipeptidase 2 (metallopeptidase M20 family)): involved in, IEA

Further genes annotated to more specific terms (8):
SLC1A1, GSS, MGST2, GCLC, GCLM, AASDH, HAGH, SLC1A2

GO term: nonribosomal peptide biosynthetic process
The biosynthetic process in which peptide bond formation occurs in the absence of the translational machinery. Examples include the synthesis of antibiotic peptides, and glutathione.
Identifier: GO:0019184
Synonyms: non-ribosomal peptide biosynthesis; non-ribosomal peptide biosynthetic process; non-ribosomal peptide formation; non-ribosomal peptide synthesis; nonribosomal peptide anabolism; nonribosomal peptide biosynthesis
Parent terms: is a peptide biosynthetic process
Child terms with annotated genes: glutathione biosynthetic process (7); amino acid activation for nonribosomal peptide biosynthetic process (1)
